Organism: Homo sapiens
Source: Enrichr library Tissue Protein Expression from ProteomicsDB
Set type: proteins with high abundance in a cell line or tissue by mass spectrometry
Resource: https://www.proteomicsdb.org/

Genes (301):
UBE2J2, ZBTB42, ST6GALNAC1, CEP250, SIGLEC8, ANKLE2, HROB, SORBS2, ITGA11, EFNB1, BMP1, CARD8, FAT4, ARFGAP3, CCNQ, SLC26A4, TTLL11, SH2D4A, SLC2A5, SLC38A1, FNBP4, LOXL2, CYP2U1, FAM167B, KLHL15,
ATP6V0A4, ZNF227, SLC44A3, RBPMS, GALNT1, SGCE, TEX47, NDUFAF6, BIRC7, INS, COX19, TDRD9, ATP13A3, ATP10A, SLC39A10, ZFHX3, R3HDM1, PPP1R13L, SIPA1L3, CD82, ALG14, TMEM132D, ORC6, DNAH9, CRYBG3,
CFAP206, ANO3, HMGN2, EPHA5, SLC28A3, REV1, SUGP2, JRK, IFRD1, RHBDD1, ST3GAL1, DNAH1, FKRP, MRPL18, FOXC1, MPV17L2, EYA3, NEXN, RCL1, SLIT1, MICAL2, SNAPC4, TMEM237, ERG, SETD2,
DAPK3, PDE9A, PRG4, FBLIM1, NECAB2, NPR3, NRK, INHBA, MTMR9, ATL1, PCOLCE, KRT73, ZC3H14, COPZ2, ATF6, ARHGAP10, SGPP1, LINC00527, MAPK6, FADS3, LETMD1, MACO1, GPAM, SEL1L3, NOTCH3,
PMM1, GPX7, CHST15, OTULINL, SPSB4, GSTM1, NAV3, PRRC2A, PCDH8, DGKA, SLAIN2, JAG1, CDC42EP1, OR6N2, EDIL3, SS18, AMFR, UBR3, MYORG, GABRG1, MFSD1, FOXP1, RPP25L, ACRBP, HDAC3,
TRDN, OXNAD1, BNIP3, DLG5, PLCE1, MKX, TRUB1, PLSCR3, SLC9A2, CD58, CCDC154, GYPA, GOLM2, POLD4, PDLIM2, LMOD1, LOXL3, EMC9, HYDIN, TM2D3, KCNN3, WNT5A, FAM174A, OLFM1, BPTF,
CCNL2, MYOM2, INTS6L, TMEM143, ATF4, SIDT2, LPCAT4, MYL4, ISCA1, HLA-G, NPRL3, PANX1, JPH2, TEKT4, TCERG1L, MXRA8, HEG1, RXRB, ELMO1, RRP15, LENG1, TBC1D10A, COL5A2, GGT7, SRPK2,
IL33R, NF2, ARHGAP35, STC2, SCN9A, ARGFX, MRAS, FBXO41, APC2, MYO5B, SMPD1, TMEM209, INTS6, MCL1, ANXA2P2, PTGIS, IFTAP, CGREF1, MDC1, STXBP4, PTPRZ1, TP53I11, PKD2, FITM2, CCR5,
ROBO1, ZNF248, ZNF335, LRSAM1, ARHGEF5, KHDC4, TBC1D8, GJC3, MLX, HERPUD1, PHF23, CELF6, CCDC167, MEN1, INPP5K, TMEM119, CERCAM, HBG2, CDAN1, ULBP2, CCDC102A, TTI2, MAN2B2, SHISA4, PDE10A,
PEX13, HBG1, INPP4A, MCFD2, NR3C1, RNF11, NME9, INVS, UPF3B, ATP8B3, SURF6, CRIM1, HBZ, ZFAND2B, TRAM2, DHX34, TOP6BL, B4GALT7, AFAP1, SEPTIN5, STXBP5, WDR25, SLC30A9, CACNA2D4, AGBL4,
GAS2L2, NYAP1, CCN2, LGSN, DSCAML1, DPYSL4, ABCB8, POLR1F, PPDPFL, OR1L8, FLT1, TGFB2, CRYBG1, LUZP1, FSIP2, SLC46A2, NACC1, ATMIN, NXF2, LOX, TNIK, KLK1, ZNF70, ACSL6, NKRF,
GABRG3, GPRIN1, HBE1, POU2F3, NOS2, PLEKHH2, SCLT1, TP53, EHD3, AQP6, BNIP3L, ARHGAP28, TNFRSF11A, CD248, SELENOM, FAT1, PFN3, ADGRL2, FAM186B, DDR2, SLMAP, SLC16A2, SYNC, FHIP2B, SDC2,
SCT

Set: Hs-578T cell
